GO term: radial spoke head 1
Species: Homo sapiens
Database: Gene Ontology annotations
Description: The portion of the radial spoke 1 that is orthogonal to the elongated stalk and which projects towards the central pair of microtubules within the ciliary axoneme.
Identifier: GO:0120336
Synonyms: radial spokehead 1
Parent terms: is a radial spoke head; part of radial spoke 1
Aspect: cellular component
Evidence codes: IEA electronic annotation

Genes annotated directly (3):
- RSPH9 (radial spoke head component 9): part of, IEA
- RSPH1 (radial spoke head component 1): part of, IEA
- RSPH4A (radial spoke head component 4A): part of, IEA
